Organism: Homo sapiens
Source: MSigDB 2026.2.Hs, GO biological process

Members (43):
- CCNY (cyclin Y)
- CIB1 (calcium and integrin binding 1)
- CRIPTO (cripto, EGF-CFC family member)
- DIPK2A (divergent protein kinase domain 2A)
- ELANE (elastase, neutrophil expressed)
- ERBB2 (erb-b2 receptor tyrosine kinase 2)
- ETAA1 (ETAA1 activator of ATR kinase)
- EZH2 (enhancer of zeste 2 polycomb repressive complex 2 subunit)
- FGF1 (fibroblast growth factor 1)
- FGF18 (fibroblast growth factor 18)
- FGF2 (fibroblast growth factor 2)
- FGFR1 (fibroblast growth factor receptor 1)
- FLT1 (fms related receptor tyrosine kinase 1)
- FLT3 (fms related receptor tyrosine kinase 3)
- HMGA2 (high mobility group AT-hook 2)
- IP6K2 (inositol hexakisphosphate kinase 2)
- IRGM (immunity related GTPase M)
- MAP2K1 (mitogen-activated protein kinase kinase 1)
- MAP2K2 (mitogen-activated protein kinase kinase 2)
- MAP3K4 (mitogen-activated protein kinase kinase kinase 4)
- MAP3K7 (mitogen-activated protein kinase kinase kinase 7)
- MST1R (macrophage stimulating 1 receptor)
- NEK10 (NIMA related kinase 10)
- PDCD10 (programmed cell death 10)
- PDGFB (platelet derived growth factor subunit B)
- PDGFRB (platelet derived growth factor receptor beta)
- PIK3CG (phosphatidylinositol-4,5-bisphosphate 3-kinase catalytic subunit gamma)
- PIK3R5 (phosphoinositide-3-kinase regulatory subunit 5)
- PIK3R6 (phosphoinositide-3-kinase regulatory subunit 6)
- PSMD10 (proteasome 26S subunit, non-ATPase 10)
- RAPGEF2 (Rap guanine nucleotide exchange factor 2)
- RASGRP1 (RAS guanyl releasing protein 1)
- RHOA (ras homolog family member A)
- S100A12 (S100 calcium binding protein A12)
- SASH1 (SAM and SH3 domain containing 1)
- SIRT1 (sirtuin 1)
- SYAP1 (synapse associated protein 1)
- TAOK3 (TAO kinase 3)
- TENM1 (teneurin transmembrane protein 1)
- TLR6 (toll like receptor 6)
- TPD52L1 (TPD52 like 1)
- TRAF2 (TNF receptor associated factor 2)
- WNT5A (Wnt family member 5A)

Gene list: GOBP_POSITIVE_REGULATION_OF_PROTEIN_SERINE_THREONINE_KINASE_ACTIVITY
positive regulation of protein serine/threonine kinase activity
Exact source: GO:0071902
